Organism: Mus musculus
Source: TransmiR v3, ChIP-seq

Level 1: binding at a predicted promoter (1):
mmu-mir-101c

Transcription factor: Smarcad1 (SNF2 related chromatin remodeling ATPase with DExD box 1)
